# integral component of synaptic membrane

Organism: Homo sapiens
Source: Harmonizome dataset SynGO Synaptic Gene Annotations
Set type: biological term
Association: gene-biological terms associations from curated gene annotations
Measurement: association by literature curation

Genes (19):
ACP4 ANO6 ATG9A CADM4 EGFR GABRG3 GHSR ITGB1 ITGB3 ITGB5 LINGO2 PCDH9 PHOX2A PTPRA RAMP1 SLC2A3 SYT3 SYT6 SYT7
